Organism: Homo sapiens
Source: miEAA, NPInter mature

microRNAs (114):
hsa-miR-183-3p hsa-miR-1288-3p hsa-miR-367-3p hsa-miR-25-3p hsa-miR-190b-5p hsa-miR-370-3p hsa-miR-19b-1-5p hsa-miR-1257 hsa-miR-92a-1-5p hsa-miR-548u hsa-miR-548h-5p hsa-miR-335-3p hsa-miR-4295 hsa-miR-4311 hsa-miR-548n hsa-miR-136-3p hsa-miR-758-3p hsa-miR-548k hsa-miR-125b-2-3p hsa-miR-373-3p hsa-miR-299-3p hsa-miR-15b-5p hsa-miR-30c-1-3p hsa-miR-363-3p hsa-miR-10a-3p
hsa-miR-1913 hsa-miR-616-3p hsa-miR-196b-3p hsa-miR-429 hsa-miR-4782-5p hsa-miR-3185 hsa-miR-633 hsa-miR-3065-3p hsa-miR-548d-3p hsa-miR-548p hsa-miR-26b-3p hsa-miR-559 hsa-miR-26a-2-3p hsa-miR-4313 hsa-miR-200c-3p hsa-miR-1284 hsa-miR-921 hsa-miR-548i hsa-miR-150-3p hsa-miR-545-3p hsa-miR-548l hsa-miR-454-3p hsa-miR-301b-3p hsa-miR-1297 hsa-miR-449b-3p
hsa-miR-200b-3p hsa-miR-30a-3p hsa-miR-3121-3p hsa-miR-577 hsa-miR-3163 hsa-miR-3174 hsa-miR-520d-3p hsa-miR-219a-5p hsa-miR-548c-3p hsa-miR-3171 hsa-miR-92b-3p hsa-miR-103a-2-5p hsa-miR-338-3p hsa-miR-196a-3p hsa-miR-424-5p hsa-miR-548j-5p hsa-miR-340-3p hsa-miR-33a-3p hsa-miR-30d-3p hsa-miR-582-3p hsa-miR-548t-5p hsa-miR-497-3p hsa-miR-587 hsa-miR-4291 hsa-miR-331-3p
hsa-miR-301a-3p hsa-miR-3074-3p hsa-miR-195-3p hsa-miR-147a hsa-miR-561-3p hsa-miR-374a-3p hsa-miR-30b-3p hsa-miR-513b-5p hsa-miR-139-3p hsa-miR-618 hsa-miR-376c-3p hsa-miR-629-3p hsa-miR-26a-1-3p hsa-miR-548b-3p hsa-miR-155-3p hsa-miR-32-3p hsa-miR-548w hsa-miR-548a-5p hsa-miR-130b-3p hsa-miR-548m hsa-miR-503-3p hsa-miR-586 hsa-miR-2054 hsa-miR-323a-3p hsa-miR-324-3p
hsa-miR-557 hsa-miR-493-3p hsa-miR-3148 hsa-miR-4282 hsa-miR-16-1-3p hsa-miR-4307 hsa-miR-137-3p hsa-miR-219a-2-3p hsa-miR-30e-3p hsa-miR-19a-3p hsa-miR-507 hsa-miR-144-3p hsa-miR-130a-3p hsa-miR-98-5p

microRNA set: FAM135A
